Organism: Homo sapiens
Source: Enrichr library PhenGenI Association 2021
Set type: genes mapped to variants associated with a trait
Resource: https://www.ncbi.nlm.nih.gov/gap/phegeni

Genes (238):
ABCB1, ABCF2P1, ACKR1, ADARB2, AGAP1, AKT3, ALKAL2, ALMS1, ANXA2R, ARHGAP42, ASCC3, ASPHD1, ATP6V1G1, ATRNL1, B3GALNT1, BCDIN3D, BDNF, BDNF-AS, BEGAIN, BMAL1, BRINP2, BRWD1, BSX, BTF3P14, BYSL,
C14orf39, C3orf38, CA10, CADM1, CADM3-AS1, CADPS2, CAST, CBX6, CCDC170, CCDC85A, CENPW, CMIP, COG6, COL11A1, CREB3L1, CRTC1, CSMD1, CTBP2, CYB5B, CYP19A1, DAG1, DCPH1, DERA, DET1, DLGAP1,
DLGAP2, DLK1, DNAJA1P5, DNAJC6, DPYD, DSCAML1, DST, ECE2, EEF1B2P2, EEFSEC, EIF3KP2, EIF4G1, EVI5L, FAAH2, FLRT2, FPGT-TNNI3K, FSHB, FTO, FUT8, GAB2, GALNT10, GDI2P2, GNRHR2P1, GPR139, GPR45,
GPRC5B, GTF2I, HACE1, HCG4P4, HIGD1AP18, HLA-A, HMGN2P33, HNRNPRP2, HTR1B, IGBP1P5, IGSF11, IL20RB, IMPG1, INHBA, INSC, IQCH, IQCH-AS1, JADE2, JHY, KCNA4, KCNH1, KCNK9, KCTD13, KDM3B, KDM4A,
KDM4C, KIRREL3, KLF12, KLF3P2, KLHDC8B, LIN28B, LIN28B-AS1, LINC00523, LINC00880, LINC00911, LINC01122, LOC100129781, LOC101927575, LOC101928140, LOC101929267, LOC286083, LRP1B, MAP2K5, MCHR2, MFAP3, MINAR1, MIR1538, MIR193B, MIR32, MIR3667HG,
MIR3672, MIR4275, MIR4305, MIR4494, MIR4527, MIR4682, MIR4720, MIR548AQ, MIR585, MIR588, MIR7702, MIR8081, MTND4P3, MTND5P30, NDN, NFAT5, NKX2-1, NKX2-1-AS1, NPBWR1, NPHP3-AS1, NPTXR, NR4A2, NR5A2, NR6A1, NUCKS1,
OLFM2, OR1AA1P, OR2BH1P, OR2K2, OR5BH1P, OTOR, PCDH15, PCSK1, PCSK2, PDXDC2P, PHF21A, PKIA, PLCL1, PRDM13, PRDX2P4, PRDX4P1, PTMAP8, PTPRD, PTPRK, PWRN2, RASSF10, RB1CC1, RBM6, RIGI, RNA5SP125,
RNA5SP142, RNA5SP294, RNA5SP94, RORA, RPA2P3, RPAP3, RPL17P14, RPL21P55, RPL23AP16, RPL31P12, RPL34P23, RPL35AP28, RPL35P8, RPL7P48, RPS10P11, RUNDC3B, RXRG, SACK1B, SATB2, SEC16B, SEC23IP, SIM1, SIRT3, SKOR2, SLC14A2,
SLC25A40, SLC25A6P5, SLC28A3, SMARCAD1, SOX1, SOX6, SPDL1, SPHKAP, SSBP3, STAG3L4, STARD4-AS1, STXBP4, SUGCT, TACR3, TENM2, TEX29, TGFBRAP1, THAP12P2, THAP12P9, TMEM108, TMEM18, TMEM245, TNNI3K, TPT1P13, TRA2B,
TRC-GCA5-1, TRIM66, TRPC6, TRT-CGT2-1, UNC13C, VGLL3, VIM2P, WDR25, WHRN, WSCD1, ZBTB35, ZFHX4, ZNF483

Gene list: Menarche
